Organism: Homo sapiens
Source: Harmonizome dataset GO Biological Process Annotations 2015
Set type: biological process

Genes (238):
AACS, ABCC8, ACVR1C, ADCYAP1, ADIPOQ, ADORA1, ADRA2A, ADRA2B, ADRA2C, AKAP5, ARRB1, BAD, BLK, BMAL1, BMP6, BMP8A, BRSK2, C1QTNF1, C1QTNF12, C1QTNF3, C2CD2L, CACNA1A, CACNA1C, CACNA1D, CACNA1E,
CACNA2D2, CAPN10, CARTPT, CCKAR, CCL5, CD38, CDK16, CHD7, CHRM3, CLOCK, CLTRN, CNR1, CPT1A, CREB1, CRH, CRHBP, CRHR1, CRY1, DOC2B, DRD2, EDN1, EDN3, EFNA5, ENSA, EPHA5,
FAM3D, FFAR1, FFAR2, FFAR3, FGA, FGB, FGF23, FGG, FKBP1B, FOXA2, G6PC2, GAL, GALR1, GCG, GCK, GDF9, GHRH, GHRHR, GHRL, GHSR, GIP, GIPR, GJA1, GLP1R, GLUD1,
GLUL, GPER1, GPLD1, GPR68, HADH, HCAR2, HIF1A, HMGCR, HNF4A, HTR1A, HTR2A, HTR2C, IFNG, IL11, IL1B, IL6, ILDR1, INHA, INHBA, INHBB, INS, IQGAP1, IRS1, IRS2, ISL1,
ITPR1, ITPR2, ITPR3, JAK2, KCNA5, KCNB1, KCNC2, KCNG2, KCNJ11, KCNS3, KISS1R, LEP, LIF, LRP5, MARCKS, MCU, MIDN, MTNR1B, MYRIP, NDUFAF2, NEUROD1, NKX3-1, NKX6-1, NLGN2, NMB,
NMU, NOS2, NPFF, NPVF, NR0B2, NR1D1, NRXN1, OGA, OSM, OXCT1, P2RY1, PASK, PAX6, PAX8, PCK2, PCSK1, PDE3B, PDE8B, PDX1, PER2, PFKFB2, PFKL, PFKM, PHPT1, PIM3,
PLA2G6, POMC, PPARD, PPP3CA, PPP3CB, PRKACA, PRKACB, PRKACG, PRKAR1A, PRKAR1B, PRKAR2A, PRKAR2B, PRKCA, PRKCE, PRKN, PSMD9, PTPN11, RAB11FIP1, RAB11FIP3, RAB11FIP5, RAB8B, RAP1A, RAPGEF3, RAPGEF4, RASL10B,
RBP4, REST, RETN, RFX3, RFX6, RUNX1, SCG5, SEC11A, SEC11C, SERP1, SFRP1, SIDT2, SIRT4, SLC16A1, SLC25A4, SLC25A5, SLC25A6, SLC2A1, SLC2A2, SLC30A8, SLC8B1, SNAP25, SNX4, SNX6, SOX11,
SOX4, SPCS1, SPCS2, SPCS3, SREBF1, SRI, SSTR3, SSTR5, STX1A, STX4, STXBP1, STXBP4, STXBP5L, SYBU, SYT5, SYT7, SYT9, SYTL4, TAC1, TACR1, TACR2, TARDBP, TCF7L2, TFAP2B, TMF1,
TNF, TNFSF11, TRH, UCN, UCN2, UCN3, UCP2, UQCC2, UTS2, VAMP2, VAMP3, VAMP7, VAMP8

Set: regulation of hormone secretion
Any process that modulates the frequency, rate or extent of the regulated release of a hormone from a cell. (Gene Ontology, GO_0046883)
Link: http://amigo.geneontology.org/amigo/term/GO:0046883
